Organism: Homo sapiens
Source: Harmonizome dataset GO Biological Process Annotations 2023
Set type: biological process
Association: gene-biological process associations from curated gene annotations
Measurement: association by literature curation

Genes (41):
- GBA1 (glucosylceramidase beta 1)
- CNEP1R1 (CTD nuclear envelope phosphatase 1 regulatory subunit 1)
- TSC1 (TSC complex subunit 1)
- PPP6R1 (protein phosphatase 6 regulatory subunit 1)
- PRKCD (protein kinase C delta)
- PPP1R16B (protein phosphatase 1 regulatory subunit 16B)
- SMPD1 (sphingomyelin phosphodiesterase 1)
- PPP1R15A (protein phosphatase 1 regulatory subunit 15A)
- MFHAS1 (multifunctional ROCO family signaling regulator 1)
- PPP1R2P1 (protein phosphatase 1 regulatory inhibitor subunit 2 pseudogene 1)
- PPIA (peptidylprolyl isomerase A)
- CDH5 (cadherin 5)
- HTT (huntingtin)
- LILRB2 (leukocyte immunoglobulin like receptor B2)
- PPP1R2C (PPP1R2 family member C)
- CALM1 (calmodulin 1)
- CALM2 (calmodulin 2)
- PPP1R2 (protein phosphatase 1 regulatory inhibitor subunit 2)
- PTPA (protein phosphatase 2 phosphatase activator)
- CDCA2 (cell division cycle associated 2)
- PPP6R2 (protein phosphatase 6 regulatory subunit 2)
- PPP6R3 (protein phosphatase 6 regulatory subunit 3)
- NSMF (NMDA receptor synaptonuclear signaling and neuronal migration factor)
- CAMTA1 (calmodulin binding transcription activator 1)
- PPP1R2B (PPP1R2 family member B)
- TGFB1 (transforming growth factor beta 1)
- PPP2R5A (protein phosphatase 2 regulatory subunit B'alpha)
- CALM3 (calmodulin 3)
- ARPP19 (cAMP regulated phosphoprotein 19)
- HSP90B1 (heat shock protein 90 beta family member 1)
- SPPL3 (signal peptide peptidase like 3)
- ENSA (endosulfine alpha)
- YWHAB (tyrosine 3-monooxygenase/tryptophan 5-monooxygenase activation protein beta)
- PTBP1 (polypyrimidine tract binding protein 1)
- TIPRL (TOR signaling pathway regulator)
- AMBRA1 (autophagy and beclin 1 regulator 1)
- DYNLL1 (dynein light chain LC8-type 1)
- ANKLE2 (ankyrin repeat and LEM domain containing 2)
- PPP1R7 (protein phosphatase 1 regulatory subunit 7)
- PIN1 (peptidylprolyl cis/trans isomerase, NIMA-interacting 1)
- PPP1R8 (protein phosphatase 1 regulatory subunit 8)

Gene set: regulation of protein dephosphorylation
Any process that modulates the frequency, rate or extent of removal of phosphate groups from a protein. (Gene Ontology, GO_0035304)
Link: http://amigo.geneontology.org/amigo/term/GO_0035304
